Gene set: Senile osteoporosis
Species: Homo sapiens
Database: Enrichr library PheWeb 2019
Set type: genes mapped to variants associated with a trait
Resource: http://pheweb.sph.umich.edu/

Genes (16):
ANLN, ASIC5, DAB2, EFNB2, IFT70A, MANEA, MAOB, MC4R, PLXNA2, SLCO5A1, SLIT2, SORCS1, SULF1, WSB1, ZNF480, ZNF610
